Organism: Macaca mulatta
Source: Gene Ontology annotations
Aspect: biological process
Evidence codes: IEA electronic annotation

Genes annotated directly (1):
- TBXA2R (thromboxane A2 receptor): involved in, IEA

GO term: thromboxane A2 signaling pathway
A G protein-coupled receptor signaling pathway initiated by thromboxane A2 binding to its receptor on the surface of a target cell, and ending with the regulation of a downstream cellular process, e.g. transcription.
Identifier: GO:0038193
Synonyms: TXA(2) receptor signaling; TXA2 signaling
Parent terms: is a G protein-coupled receptor signaling pathway
